microRNA set: ribosomal subunit export from nucleus
Species: Homo sapiens
Database: miEAA, miRPathDB GO Biological process mature

microRNAs (2):
- hsa-miR-100-5p
- hsa-miR-155-5p
